Oceanodroma melania: curated Gene Ontology annotations
Source: UniProt-GOA
Evidence codes: ISS sequence or structural similarity

mitochondrial inner membrane (cellular component, GO:0005743)
- MT-CYB (Cytochrome b): located in, ISS
